GO term: mitochondrion localization
Species: Mus musculus
Database: Gene Ontology annotations
Description: Any process in which a mitochondrion or mitochondria are transported to, and/or maintained in, a specific location within the cell.
Identifier: GO:0051646
Synonyms: establishment and maintenance of mitochondria localization; establishment and maintenance of mitochondrion localization; localization of mitochondria; localization of mitochondrion; mitochondria localization; mitochondrial localization
Parent terms: is a organelle localization
Child terms with annotated genes: mitochondrion distribution (25); establishment of mitochondrion localization (42); maintenance of mitochondrion location (1)
Aspect: biological process
Evidence codes: IBA biological aspect of ancestor; IEA electronic annotation; IMP mutant phenotype; ISO sequence orthology; ISS sequence or structural similarity

Genes annotated directly (12):
- Lrrk2 (leucine-rich repeat kinase 2): involved in, IEA; ISO
- Ehbp1l1 (EH domain binding protein 1-like 1): acts upstream of or within, IMP PMID:37042948
- Mfn2 (mitofusin 2): involved in, IBA; ISO
- Plin5 (perilipin 5): involved in, IMP PMID:21885430
- Hdac6 (histone deacetylase 6): involved in, IMP PMID:20457763; IEA
- Plec (plectin): involved in, IMP (occurs in myofibril) PMID:26019234
- Brat1 (BRCA1-associated ATM activator 1): involved in, ISS; IEA; ISO
- Zbed3 (zinc finger, BED type containing 3): involved in, IMP PMID:28992324
- Mfn1 (mitofusin 1): involved in, ISS; IBA; IEA; ISO
- Mul1 (mitochondrial ubiquitin ligase activator of NFKB 1): involved in, ISS; IEA; ISO
- Tle6 (transducin-like enhancer of split 6): involved in, IMP PMID:28992324
- Prkn (parkin RBR E3 ubiquitin protein ligase): involved in, ISO; IEA

Shown not to apply (1):
- Stoml2 (stomatin (Epb7.2)-like 2): involved in, IMP PMID:22623988

Further genes annotated to more specific terms (54):
Tspan9, Atcay, Opa1, Kat2a, Nectin2, Myo19, Armc1, Mark1, Ogt, Agtpbp1, Kifc2, Synj2bp, Sybu, Dnm1l, Dynll1, Trak2, Kif5b, Armcx6, Agbl4, Msto1, Cluh, Kif5a, Kif5c, Nefl, Tspan4,
Atp2a1, Trak1, Epcip, Armc10, Armcx1, Mgarp, Armcx2, Ubb, Hsbp1, Rhot1, Slc4a5, Actr10, Armcx3, Fez1, Rhot2, Uchl1, Bhlha15, Mapt, Hap1, Kif1b, Map6, Kifbp, Map1b, Nefh, Hif1a,
Pkd1, Spast, Mtm1, Wasf1
